Organism: Mus musculus
Source: MSigDB 2026.2.Mm, GO biological process

Members (5):
- Adra1a (adrenergic receptor, alpha 1a)
- Adra1b (adrenergic receptor, alpha 1b)
- Adrb1 (adrenergic receptor, beta 1)
- Rrad (Ras-related associated with diabetes)
- Tpm1 (tropomyosin 1, alpha)

Gene list: GOBP_POSITIVE_REGULATION_OF_HEART_RATE_BY_EPINEPHRINE_NOREPINEPHRINE
positive regulation of heart rate by epinephrine-norepinephrine
Exact source: GO:0001996
